# CW9019

Organism: Homo sapiens
Source: Harmonizome dataset DepMap CRISPR Gene Dependency
Set type: cell line
Association: gene-cell line associations by sensitivity of cell line to gene knockdown
Measurement: relative cell proliferation

Alveolar Rhabdomyosarcoma cell line (Cancer Dependency Map)

Genes (710):
PAX7 MYF5 SEMA7A CSHL1 KCNH6 ZNF496 TULP4 BTBD3 RRAS2 PRPSAP1 ACE SIK1 SEMA4C SSTR2 GPRC5C CACNG4 CEP95 QKI STRADA PBX3 SLC12A9 PAX6 PRR29 KCTD2 AANAT
ZNF644 XPC GPR142 CASKIN2 MARK3 FNIP1 LRRC41 ASAP1 RHBDF2 CXCR4 PDE10A RAB37 SLC38A12 SYT16 TMOD3 MIDEAS HSD17B8 PKNOX1 MRC2 KIF13A FBXO38 CSRNP1 MSL2 METTL2B ST6GALNAC1
PIK3R2 ZNF350 PRKCA RPS27L LUZP2 SORCS3 FTMT MFSD11 PPIP5K2 CDC42EP4 GNPTAB CCDC198 MED13 ZNF521 EFCAB3 MTMR3 SELENOS CYB561 KIF19 TRIO KRTAP1-4 ZNF292 TEX2 KLHDC1 OR56A3
WIZ SCIMP NT5C BCAR3 RANBP9 ZACN PLCE1 MAGEA11 FGF8 ADNP2 MAPKBP1 SOX11 DNAI2 TMEM94 SLC2A14 PIK3CD GNA13 QRICH2 ZSWIM6 ADI1 NRIP1 MMD NEDD9 POLL PIF1
UGT8 AFDN DST GNAI2 PRDM12 KLHDC10 PPP1R18 TM2D1 CYB5R5 INPP5A SCFD2 ZNF165 TRIM27 RASSF1 BRD3 TBX5 CHD7 TTLL12 PAXX MLF2 HID1 PDZD11 PACRG DNTTIP1 UMOD
ARK2N CAPN2 UGT1A4 RPS6KA3 OTOP2 SLFNL1 SSR4 OSCP1 FAM76B ZEB1 ASF1B PAK4 C1orf87 MAPK14 CCND2 MAGEA6 PLK2 ZFP91 DLG4 FBF1 MROH1 ACOT11 CMTM3 CNTRL LIMD2
BOLL CIMAP2 LY6G5C GPR132 CFHR1 MYL6 PCNX1 TEAD3 GLIS3 AXL CHIC2 EYA1 CSK ANKRD13C PPP2R3A SULT4A1 ZNF865 AUTS2 SEMA3E RIC8A RAB2A GANAB ARG1 HMGA2 YIPF5
SSR1 ZNF500 MAP3K4 PHLDB2 CDH2 FOXO1 SEMA3A ZC3HC1 STBD1 MFSD2A LASP1 SMURF2 DIAPH3 ATPAF1 MOCS2 MAP3K3 ACSM5 BCOR TM2D2 UBE2O EIF5A2 AHNAK2 LRGUK LDHAL6A DTNBP1
RBBP7 SERPINF1 TM9SF2 SCHIP1 MTHFSD CDC50A PRKCE PRCD KLHL12 CSAD ANXA4 VPS39 SIX1 SMIM5 EMC8 DEPDC1 RUNX2 TP53BP2 ZNF121 TMEM69 EXOC6B OSBPL5 VCAM1 SPATA22 AP3B1
GSTM4 NONO OSBPL8 COMMD2 DNAJC13 BRD1 PNPLA3 PTPRF ACACB LPAR1 CYP2D6 BAZ2A SACK1F OAS2 STX2 NENF EMX2 GALK1 ELAVL2 TTL NAT9 WDR62 EIF2AK4 NOMO1 DEFB127
RAB3GAP1 ZW10 LIFR CTSL WDFY3 CYGB RAP1GDS1 PGAP2 B4GALT2 IRF2 PLEKHJ1 BRI3 TMEM213 ADH1A EIF4EBP2 SLC35E1 PIGX MAP3K1 SPACA9 ABCC8 OR1E1 TLX1 SNAI2 AKT1 CACFD1
ZRANB1 MEMO1 ANTKMT TAP1 SEMA6A PCDH8 ACY3 ARMS2 PLA2G12A HTR2A ANKRD54 TIFA RAPGEF6 NSD3 FLCN SP1 KCNJ2 ARL8B ATG12 AGO2 PPT1 NOAZFP ASNS CIMIP2B KLHL20
RAB22A CRK HDAC9 CALB2 MARCHF7 ZNF558 JOSD1 CITED2 TRIM47 RCE1 ITGB4 H3-3B HPX SSUH2 RAI14 ATP6V0E1 CBLL1 TM2D3 SLIT3 NEMF CTNND1 TBC1D9 CSF2 WASHC3 NAGLU
PAPOLA DIABLO S100A5 SLC1A7 AMBRA1 SOS1 SERPINB3 PTP4A1 TRIM5 GPRIN2 PSMD9 RAB3GAP2 HSD3B1 RMND5A CISD3 CCDC9B TCF20 NACC1 ZNF266 UBN1 ZC3H10 DCAF12 ATN1 RAPH1 YTHDF1
GPR135 MOV10 TNC ZMAT1 JUN MEX3A DLG5 NUMB CDS1 FYB1 NPPC EYA2 TRAF3IP2 HSPB9 BOD1 ACADVL MSL3 TNRC6B DNAJB1 BAZ1B TAF4 NSUN5 SLC16A13 KIR3DL3 PPTC7
CCDC30 EID2 ZNF419 HAP1 PGAP4 BMP8B ERCC6L2 CDK3 C1orf122 FRS2 FGF2 AKIP1 VSX2 EFCC1 TMC7 CLEC11A USP6NL FNBP1L SMARCD2 PLEKHA7 ACTN4 DDX31 DIDO1 SCUBE1 PAFAH1B3
HIC1 CBFB TWIST1 PCLAF CD63 HOXB5 SLC15A3 SLC35A3 SEC14L1 RNF208 HPDL STXBP6 AIG1 CDC20B PAXIP1 TMEM208 PLA2G1B GNAI3 STT3A KIAA2013 ANGPT2 NRN1 CEP135 SSR2 ST7L
IER3IP1 TBC1D5 DERL2 FAM120B KRTAP8-1 TTC9 STAG1 KIAA0930 OR52M1 CCDC24 SLC2A4RG PM20D2 RANBP6 AMOTL1 KIF15 TLE4 ESD ZNF780A GAS6 FGGY VNN1 CALHM5 COMMD3 GPR149 AUP1
CPNE4 THUMPD3 CRYAB POC1A ANK1 PABIR1 MARCHF6 WASHC5 LDAF1 AIF1L SMIM13 CST5 MAST4 BTBD6 WDR27 SIK2 SIX4 EPS8 PATJ RAB5IF ASH1L OXR1 H4C13 LYSET ANXA8
VKORC1L1 WSCD1 PHF1 IPO5 PLEKHM1 DMBT1 ACP4 UNK SNX27 OR8B2 GAPT PAG1 HNRNPF PGP CEP63 MUS81 RAPGEF1 USP33 CNGB1 KNCN ARTN SEPTIN12 PDIA3 ANKRD17 RAB39A
GTPBP2 SLC41A2 TLCD1 SCAF1 PXN JAG1 SEMA3D KIF2C CARHSP1 ELK3 SMAGP PPM1D SLC25A28 ROCK1 VN1R4 ELMO2 EFCAB7 ZBTB7A RC3H2 MXRA7 RILPL1 QDPR GATAD2A TBC1D10A P2RY11
SHISA9 CC2D1B FBXL3 PTAR1 RUNX1 SLC19A1 OR51T1 GGNBP2 SEPHS1 FGFR4 UNC13D EDN2 IFIT1 DNER HOOK1 SPINDOC FYCO1 GNPTG ASB11 EYA4 RBM12B TOMM20L COMMD6 OR52W1 CABIN1
HECTD3 CHST5 CDADC1 TJP1 BAIAP2L1 MREG DIAPH2 REPS1 KRTAP4-8 MAST1 RGS4 EPCAM LCE3B STX10 COMMD9 PDK1 NEGR1 EFEMP2 MRFAP1 QRICH1 DDX19A ERMN ZFP36L1 LLGL2 FSCN3
NR4A1 VCF1 OR5B17 TFAP4 USP44 PLEKHD1 AP5B1 CDK8 KRT83 APRT MGAT4B PHC3 BDNF HNRNPAB MED15 TIAM2 DOCK7 SPIC WNT2 IFI27L2 OR8J1 E2F4 NUDT16 ZMYND8 GBP1
C1orf52 MKKS PRDM16 MFSD6 ZYG11A SHOC2 PAGR1 DNAL1 CA11 TADA1 FST FLII CD200R1 ASB1 C17orf58 MPEG1 TBC1D20 FOXP4 REM1 NAV1 NAB2 AXIN2 TMEM63A KRTAP10-1 CYB5B
CCDC22 LCTL PTCH2 SPNS2 RRH ANKRD23 C19orf67 GUCY2C SH2D7 DYRK1A WASHC4 MAPKAP1 SOX9 OTUD6A CZIB CXCL8 ANKFY1 PHF23 ACSL4 CSH2 AIP CBR3 RBFOX1 CSNK1G3 DRC2
MEN1 ZNF800 CEBPG DNAJC21 ARL4C CGB7 ARX CCDC85B SLC35B2 TRIM23 RICTOR ADAMTSL3 TRIM56 SLC39A13 HSD17B12 PIBF1 RNF34 SCRN1 SP4 LYZ EXT1 CD164 POGLUT2 SKIDA1 ATP13A1
KPNA2 CANX TRAPPC2L GJC2 MARCHF10 CMPK2 FBXL15 POMGNT1 FLNC PROK1 ARF5 ZIC2 CEP170 TGIF2LX C6orf52 ACSL3 RPUSD2 CFAP144 GLCCI1 TWF1 OR51M1 UBASH3A CALR RTL1 EXT2
DNASE1L2 FBXL16 MARK2 TRPM8 LCE1D CHTOP KAT2B CPT2 TAF5L XYLT1

Link: https://depmap.org/portal/cell_line/ACH-001050
